GW833373X
Homo sapiens, Probes & Drugs

Targets (19):
- ACVR1B (activin A receptor type 1B): inhibitor; biochemical pActivity 6.71
- ACVR2B (activin A receptor type 2B): inhibitor; biochemical pActivity 5.96
- CSNK1A1 (casein kinase 1 alpha 1): inhibitor; biochemical pActivity 5.78
- CSNK1D (casein kinase 1 delta): inhibitor; biochemical pActivity 6.38
- CSNK1E (casein kinase 1 epsilon): inhibitor; biochemical pActivity 5.92
- DDR1 (discoidin domain receptor tyrosine kinase 1): inhibitor; biochemical pActivity 6.27
- DDR2 (discoidin domain receptor tyrosine kinase 2): inhibitor; biochemical pActivity 5.98
- GAK (cyclin G associated kinase): inhibitor; biochemical pActivity 7.25
- GSK3B (glycogen synthase kinase 3 beta): biochemical pActivity 7.7
- MAPK10 (mitogen-activated protein kinase 10): inhibitor; biochemical pActivity 7.06
- MAPK14 (mitogen-activated protein kinase 14): inhibitor; biochemical pActivity 6.97
- MAPK8 (mitogen-activated protein kinase 8): inhibitor; biochemical pActivity 5.74
- MAPK9 (mitogen-activated protein kinase 9): inhibitor; biochemical pActivity 6.98
- MAPKAPK2 (MAPK activated protein kinase 2): inhibitor; biochemical pActivity 6.88
- PKN3 (protein kinase N3): inhibitor; biochemical pActivity 5.74
- PRKD2 (protein kinase D2): inhibitor; biochemical pActivity 6.29
- PRKD3 (protein kinase D3): inhibitor; biochemical pActivity 6.04
- RIPK2 (receptor interacting serine/threonine kinase 2): inhibitor; biochemical pActivity 6.28
- TGFBR1 (transforming growth factor beta receptor 1): inhibitor; biochemical pActivity 6.04
